# Ovarian Small Cell Carcinoma, Hypercalcemic Type

Organism: Homo sapiens
Source: DisGeNET, all sources
Class: Neoplastic Process

Score below 0.1, mostly text-mined (9):
- SMARCA4 (SWI/SNF related BAF chromatin remodeling complex subunit ATPase 4)
- CCND1 (cyclin D1)
- CDK4 (cyclin dependent kinase 4)
- EZH2 (enhancer of zeste 2 polycomb repressive complex 2 subunit)
- HGF (hepatocyte growth factor)
- SET (SET nuclear proto-oncogene)
- SMARCA1 (SNF2 related chromatin remodeling ATPase 1)
- SGSM3 (small G protein signaling modulator 3)
- CD274 (CD274 molecule)

UMLS: C1518736
